microRNA set: GO0005958 dna dependent protein kinase dna ligase 4 complex
Species: Homo sapiens
Database: miEAA, miRWalk GO mature

microRNAs (21):
- hsa-miR-100-5p
- hsa-miR-101-5p
- hsa-miR-128-3p
- hsa-miR-132-3p
- hsa-miR-16-5p
- hsa-miR-181b-5p
- hsa-miR-193b-3p
- hsa-miR-221-3p
- hsa-miR-26b-5p
- hsa-miR-324-3p
- hsa-miR-326
- hsa-miR-331-3p
- hsa-miR-423-3p
- hsa-miR-484
- hsa-miR-505-3p
- hsa-miR-615-3p
- hsa-miR-671-5p
- hsa-miR-7-5p
- hsa-miR-766-3p
- hsa-miR-877-3p
- hsa-miR-941
